# nuclear RNA surveillance (GO:0071027)

Organism: Caenorhabditis elegans
Source: WormEnrichr library GO Biological Process AutoRIF
Set type: genes linked to the term through PubMed papers that mention both

Genes (18):
atf-6, COX1, disl-2, exos-3, hrde-1, lig-4, noah-2, pek-1, rde-1, rde-10, rde-11, rde-12, rrf-1, rsd-6, sfa-1, smg-1, smg-4, smg-6
